# epidermis

Organism: Homo sapiens
Source: TISSUES (Jensen lab), knowledge channel; confidence from 1 to 5
Aspect: BrendaTissueOBO

The outer epithelial layer of the external integument of the animal body that is derived from the embryonic epiblast; specifically: the outer nonsensitive and nonvascular layer of the skin of a vertebrate that overlies the dermis.

Genes annotated directly: confidence 4, UniProtKB-RC (267):
ABCB5, AIG1, ALG8, ALOX12B, AMPD3, ANGPTL4, APEX1, APOBEC3A, APOBEC3B, ARL6IP5, ATIC, ATP2C1, BNC1, BNIP3L, CALR, CALU, CANX, CARMIL2, CASP14, CCDC80, CCNE2, CD44, CDCP1, CELA1, CGGBP1,
CHRM5, CHRNA3, CHRNA7, CITED1, CNFN, COL7A1, COPS7A, CORO1A, CORO2A, CSTA, CXCL10, CXCL11, CXCL9, DDB1, DDB2, DDR2, DDX11, DDX56, DEFB103A, DEFB103B, DHRS9, DMKN, DSC2, DSC3, DSG1,
DSG4, DST, DZANK1, EEF1B2, EIF2AK1, EIF3A, ELP5, ENTPD2, ENTPD3, ENTPD6, EPN3, EVPL, FABP5, FCRLA, FGFR3, FLG2, FLNB, FLOT2, FOXE1, FRMD6, FZD3, GADD45GIP1, GDI1, GHITM, GJB6,
GLRX3, GPR143, GRB2, HNRNPH1, HNRNPH3, HNRNPL, IGF1R, IL15, IL36G, ING1, ISL1, ITGA6, ITGB3, ITGB6, IVL, KLF2, KLK5, KLK7, KRT10, KRT14, KRT16, KRT19, KRT2, KRT31, KRT32,
KRT33B, KRT35, KRT6B, KRT7, KRT75, KRTAP10-1, KRTAP10-10, KRTAP10-11, KRTAP10-12, KRTAP10-2, KRTAP10-3, KRTAP10-4, KRTAP10-5, KRTAP10-6, KRTAP10-7, KRTAP10-8, KRTAP10-9, KRTAP12-1, KRTAP12-2, KRTAP12-3, KRTAP12-4, KRTAP13-1, KRTAP13-2, KRTAP13-4, KRTAP15-1,
KRTAP19-1, KRTAP19-2, KRTAP19-3, KRTAP19-4, KRTAP19-5, KRTAP19-6, KRTAP19-7, KRTAP19-8, KRTAP20-1, KRTAP20-2, KRTAP20-3, KRTAP20-4, KRTAP21-1, KRTAP21-2, KRTAP22-1, KRTAP22-2, KRTAP24-1, KRTAP25-1, KRTAP26-1, KRTAP27-1, KRTAP5-1, KRTAP5-10, KRTAP5-11, KRTAP5-2, KRTAP5-3,
KRTAP5-4, KRTAP5-5, KRTAP5-6, KRTAP5-7, KRTAP5-8, KRTAP5-9, KRTAP6-1, KRTAP6-3, KRTAP8-1, KRTCAP2, KRTCAP3, LAMA3, LAMB3, LAMC2, LCE6A, LGALS7, LGALS7B, LIPK, LIPM, LIPN, LITAF, LTAP1, MELK, MST1R, MTAP,
MTIF3, NACC1, NBL1, NCAPG, NRBF2, NUCLEOLIN, PADI1, PADI3, PDIA3, PERP, PI3, PKP1, PLAAT4, PNN, PPHLN1, PPL, PRDX2, PRELID1, PSAPL1, PSMA5, PSMB2, PSMB3, PSMB4, PSME1, PTBP1,
PTK2, PTK6, RAB11FIP5, RAB23, RAB27A, RAB27B, RAB30, RAB31, RBBP4, RDH16, RHEB, RNASE7, RNF31, RNF4, RO60, S100A10, S100A11, S100A16, S100A2, S100A7, S100A7A, S100A8, S100A9, SAP18, SDR16C5,
SERPINB1, SFN, SGK1, SH3BGRL3, SLC7A8, SNAI2, SPINK5, SPRR1A, SPRR1B, SPRR2D, SPRR2E, SPRR3, SRI, STIP1, SUGCT, SYPL1, TECR, TFDP2, TGM1, TMEM45A, TMEM9, TP63, TPM3, TPM4, TPT1,
TSC22D3, TUBA1B, TUBA1C, TWF2, TYRP1, UBAP2L, UBE2Q1, UBE3A, USP15, VAV3, VPS25, VPS4A, WARS1, YWHAB, YWHAH, YWHAQ, ZNF622

Identifier: BTO:0000404
Parent terms: part of skin
Child terms with annotated genes: stratum corneum (3); stratum spinosum (136); epidermal cell (188); hair (59)
